Organism: Mus musculus
Source: miEAA, NPInter mature

microRNAs (17):
mmu-miR-148a-3p, mmu-miR-15b-3p, mmu-miR-1904, mmu-miR-19a-3p, mmu-miR-218-1-3p, mmu-miR-335-3p, mmu-miR-376a-3p, mmu-miR-379-3p, mmu-miR-381-3p, mmu-miR-425-3p, mmu-miR-463-3p, mmu-miR-489-3p, mmu-miR-669i, mmu-miR-669j, mmu-miR-694, mmu-miR-875-3p, mmu-miR-876-3p

microRNA set: Rab5a
